GO0015631 tubulin binding
Homo sapiens, miEAA, miRWalk GO mature

microRNAs (74):
hsa-miR-100-5p, hsa-miR-148b-3p, hsa-miR-30a-5p, hsa-miR-328-3p, hsa-miR-196b-5p, hsa-miR-1226-3p, hsa-miR-29a-3p, hsa-miR-148a-3p, hsa-miR-1229-3p, hsa-miR-296-3p, hsa-miR-331-3p, hsa-miR-99b-3p, hsa-miR-99a-5p, hsa-miR-320b, hsa-miR-335-5p, hsa-miR-132-3p, hsa-let-7b-5p, hsa-miR-146a-5p, hsa-miR-30c-5p, hsa-miR-92b-3p, hsa-miR-375-3p, hsa-miR-425-5p, hsa-miR-93-5p, hsa-miR-92a-3p, hsa-miR-9-5p,
hsa-miR-24-3p, hsa-miR-551b-3p, hsa-miR-128-3p, hsa-miR-26b-5p, hsa-miR-19b-3p, hsa-miR-320a-3p, hsa-miR-324-3p, hsa-miR-1301-3p, hsa-miR-1260b, hsa-miR-93-3p, hsa-miR-193b-3p, hsa-miR-181a-5p, hsa-miR-203a-3p, hsa-miR-186-5p, hsa-miR-744-5p, hsa-miR-155-5p, hsa-miR-212-3p, hsa-miR-205-5p, hsa-miR-34a-5p, hsa-miR-484, hsa-miR-222-3p, hsa-miR-130b-3p, hsa-miR-223-3p, hsa-miR-339-5p, hsa-miR-505-3p,
hsa-miR-196a-5p, hsa-miR-16-5p, hsa-miR-122-5p, hsa-miR-877-3p, hsa-miR-15a-5p, hsa-miR-324-5p, hsa-miR-215-5p, hsa-miR-615-3p, hsa-miR-7-5p, hsa-miR-423-5p, hsa-miR-149-5p, hsa-miR-10a-5p, hsa-miR-542-3p, hsa-miR-21-5p, hsa-miR-192-5p, hsa-miR-32-5p, hsa-miR-1-3p, hsa-miR-18a-3p, hsa-miR-101-3p, hsa-miR-504-5p, hsa-miR-23b-3p, hsa-miR-98-5p, hsa-miR-103a-3p, hsa-miR-708-5p
